increased citrate (Si)-synthase activity
Schizosaccharomyces pombe, PomBase single-locus phenotype annotations

A molecular function phenotype in which the observed rate of citrate (Si)-synthase activity is increased.

Identifier: FYPO:0000919
Parent terms: is a increased catalytic activity; is a abnormal citrate (Si)-synthase activity

Genes whose perturbation gives this phenotype (1):
- pdb1 (pyruvate dehydrogenase e1 component beta subunit Pdb1): agg1-32 (unknown, Enzyme assay data) PMID:7851743
